Cell type: Neuron, Fetal hypothalamus
Species: Mus musculus
Database: CellMarker 2.0
Cell Ontology: CL:0000540
Papers: Single cell transcriptome analysis of developing arcuate nucleus neurons uncovers their key developmental regulators. Nature communications 2019 (PMID 31420539)
Tissue: Fetal hypothalamus
Condition: normal

Marker genes (1):
- Tubb3 (tubulin, beta 3 class III): experiment (PMID 31420539)
